Organism: Homo sapiens
Source: Harmonizome dataset Pathway Commons Protein-Protein Interactions
Set type: interacting protein
Association: protein-protein associations from low-throughput or high-throughput protein-protein interaction data
Measurement: association by data aggregation

Genes (4):
- TRIM69 (tripartite motif containing 69)
- ERBB2 (erb-b2 receptor tyrosine kinase 2)
- ONECUT1 (one cut homeobox 1)
- MMP9 (matrix metallopeptidase 9)

Set: RECK
reversion-inducing-cysteine-rich protein with kazal motifs. The protein encoded by this gene is a cysteine-rich, extracellular protein with protease inhibitor-like domains whose expression is suppressed strongly in many tumors and cells transformed by various kinds of oncogenes. In normal cells, this membrane-anchored glycoprotein may serve as a negative regulator for matrix metalloproteinase-9, a key enzyme involved in tumor invasion and metastasis. [provided by RefSeq, Jul 2008] (NCBI Entrez Gene Database, 8434)
Link: http://www.ncbi.nlm.nih.gov/gene/8434
